Gene list: TG(16:0/20:2n6/22:1(13Z))
Species: Homo sapiens
Database: Harmonizome dataset HMDB Metabolites of Enzymes
Link: http://www.hmdb.ca/metabolites/HMDB44316
Set type: metabolite
Association: protein-metabolite associations by manual literature curation
Measurement: association by literature curation

Genes (34):
APOA1, APOA4, APOA5, APOB, APOC3, APOE, CD36, CEL, CES1, CETP, CPT1A, CPT1B, CPT2, DGAT1, DGAT2, LIPA, LIPC, LIPE, LIPF, LIPG, LPL, MGLL, MOGAT1, MOGAT2, MOGAT3,
MTTP, P4HB, PLB1, PNLIP, PNLIPRP1, PNLIPRP2, PNPLA3, PNPLA4, SLC27A1
